AKR1C2
Homo sapiens, miEAA, NPInter mature

microRNAs (16):
- hsa-miR-219a-1-3p
- hsa-miR-4282
- hsa-miR-3137
- hsa-miR-488-3p
- hsa-miR-770-5p
- hsa-miR-185-3p
- hsa-miR-1180-3p
- hsa-miR-3065-3p
- hsa-miR-511-5p
- hsa-miR-4306
- hsa-miR-944
- hsa-miR-634
- hsa-miR-130b-3p
- hsa-miR-1226-3p
- hsa-miR-338-3p
- hsa-miR-27a-3p
